Gene list: LAMTOR1
Species: Homo sapiens
Database: Harmonizome dataset Pathway Commons Protein-Protein Interactions
Description: late endosomal/lysosomal adaptor, MAPK and MTOR activator 1.  (NCBI Entrez Gene Database, 55004)
Link: http://www.ncbi.nlm.nih.gov/gene/55004
Set type: interacting protein
Association: protein-protein associations from low-throughput or high-throughput protein-protein interaction data
Measurement: association by data aggregation

Genes (139):
ABCF3, ALDH3A2, ARL1, ARMC10, ATP12A, ATP5MF, ATP6V0A1, ATP6V1A, ATP6V1B1, ATP6V1B2, ATP6V1C1, ATP6V1D, ATP6V1E1, ATP6V1G1, ATP6V1H, BAG3, BANF1, CAPN1, CCDC90B, CD63, CD9, CDK5RAP3, CHMP1A, CHMP1B, CHMP2B,
CHMP3, CHMP4B, CHMP5, CLEC4M, CPSF6, CTSD, DNAJB12, DNAJC13, DNAJC5, EEF1A1, ELAVL1, FAAH, FAHD1, FAM234A, FECH, FLOT1, FLOT2, FOLH1, FTH1, GBA1, GGH, GNAS, GNB1, H2AC13, HSPA1B,
HSPA8, HSPB1, IMPDH2, INPP5D, IRAG1, IRAK2, IST1, KBTBD3, KRT10, LAMP1, LAMP2, LAMTOR2, LAMTOR3, LAMTOR4, LAMTOR5, LMNA, LONP1, MDM2, MITD1, MME, MRPL44, MRPS25, MTDH, MTHFD1, MTOR,
MYH9, MYO1B, MYO1D, MYO3B, MYOF, NCSTN, NDUFA10, NDUFA9, NDUFB4, NHERF1, NNT, NOLC1, NUCKS1, OPA1, PCNA, PDIA5, PKP4, PLBD1, POTEH, RAB22A, RAB35, RALB, RAP2B, RBM39, RPL30,
RPS10, RPS23, RPTOR, RRAGA, RRAGB, RRAGC, RRAGD, RRAS, RUVBL1, RUVBL2, S100A11, SACK1F, SCARB2, SDF4, SERPINA3, SLC16A1, SLC25A46, SLC35F6, SRSF11, SSR4, STOM, STX8, TACSTD2, TFRC, TM9SF1,
TMEM192, TMOD3, TMT1A, TNPO1, TUBB8, UBAC2, UBC, UTRN, VAMP7, VAMP8, VDAC2, VTI1B, XRCC5, ZMPSTE24
